GO term: fatty acid oxidation
Species: Macaca mulatta
Database: Gene Ontology annotations
Description: The removal of one or more electrons from a fatty acid, with or without the concomitant removal of a proton or protons, by reaction with an electron-accepting substance, by addition of oxygen or by removal of hydrogen.
Identifier: GO:0019395
Parent terms: is a fatty acid metabolic process; is a lipid oxidation
Child terms with annotated genes: fatty acid alpha-oxidation (4); fatty acid beta-oxidation (46); fatty acid omega-oxidation (3)
Aspect: biological process
Evidence codes: IBA biological aspect of ancestor; IEA electronic annotation; ISS sequence or structural similarity

Genes annotated directly (3):
- A0A5F8A8V4: involved in, IBA
- ADIPOQ (adiponectin, C1Q and collagen domain containing): involved in, ISS
- C1QTNF9 (C1q and TNF related 9): involved in, IBA

Genes annotated directly: involved in, IEA (6):
ADIPOR1 ACOX1 HAO2 ALOX12 HAO1 SCP2

Further genes annotated to more specific terms (49):
- ABCD1 (ATP binding cassette subfamily D member 1)
- ABCD2 (ATP binding cassette subfamily D member 2)
- ABCD3 (ATP binding cassette subfamily D member 3)
- ABCD4 (ATP binding cassette subfamily D member 4)
- ACAA1 (acetyl-CoA acyltransferase 1)
- ACAA2 (acetyl-CoA acyltransferase 2)
- ACAD10 (acyl-CoA dehydrogenase family member 10)
- ACAD11 (acyl-CoA dehydrogenase family member 11)
- ACADM (acyl-CoA dehydrogenase medium chain)
- ACADS (acyl-CoA dehydrogenase short chain)
- ACADVL (acyl-CoA dehydrogenase very long chain)
- ACOX2 (acyl-CoA oxidase 2)
- ACOX3 (acyl-CoA oxidase 3, pristanoyl)
- ADH4 (alcohol dehydrogenase 4 (class II), pi polypeptide)
- ADH5 (alcohol dehydrogenase 5 (class III), chi polypeptide)
- AUH (AU RNA binding methylglutaconyl-CoA hydratase)
- BDH2 (3-hydroxybutyrate dehydrogenase 2)
- CPT1A (carnitine palmitoyltransferase 1A)
- CPT1B (carnitine palmitoyltransferase 1B)
- CPT1C (carnitine palmitoyltransferase 1C)
- CPT2 (carnitine palmitoyltransferase 2)
- CRAT (carnitine O-acetyltransferase)
- CROT (carnitine O-octanoyltransferase)
- CYP4V2 (cytochrome P450 family 4 subfamily V member 2)
- DECR1 (2,4-dienoyl-CoA reductase 1)
- ECH1 (enoyl-CoA hydratase 1)
- ECHDC1 (ethylmalonyl-CoA decarboxylase 1)
- ECHDC2 (enoyl-CoA hydratase domain containing 2)
- ECHS1 (enoyl-CoA hydratase, short chain 1)
- ECI1 (enoyl-CoA delta isomerase 1)
- ECI2 (enoyl-CoA delta isomerase 2)
- EHHADH (enoyl-CoA hydratase and 3-hydroxyacyl CoA dehydrogenase)
- ETFA (electron transfer flavoprotein subunit alpha)
- ETFB (electron transfer flavoprotein subunit beta)
- ETFDH (electron transfer flavoprotein dehydrogenase)
- F7CFF5
- GCDH (glutaryl-CoA dehydrogenase)
- HACL1 (2-hydroxyacyl-CoA lyase 1)
- HADH (hydroxyacyl-CoA dehydrogenase)
- HADHA (hydroxyacyl-CoA dehydrogenase trifunctional multienzyme complex subunit alpha)
- HADHB (hydroxyacyl-CoA dehydrogenase trifunctional multienzyme complex subunit beta)
- HNRNPL (heterogeneous nuclear ribonucleoprotein L)
- HSD17B10 (hydroxysteroid 17-beta dehydrogenase 10)
- HSD17B4 (hydroxysteroid 17-beta dehydrogenase 4)
- PEX2 (peroxisomal biogenesis factor 2)
- PHYH (phytanoyl-CoA 2-hydroxylase)
- PPARD (peroxisome proliferator activated receptor delta)
- SLC25A17 (solute carrier family 25 member 17)
- SLC27A2 (solute carrier family 27 member 2)
